Phenotype: High axial triradius
Species: Homo sapiens
Database: Human Phenotype Ontology gene annotations
Identifier: HP:0001042
Parent terms: is a Abnormal palmar dermatoglyphics

Genes with this phenotype in their diseases (2):
- CREBBP (CREB binding lysine acetyltransferase): Rubinstein-Taybi syndrome due to CREBBP mutations (OMIM:180849)
- EP300 (EP300 lysine acetyltransferase): Rubinstein-Taybi syndrome due to CREBBP mutations (OMIM:180849)
